microRNA set: G protein-coupled bile acid receptor activity (GO:0038182)
Species: Homo sapiens
Database: miEAA, GO Annotations indirect mature

microRNAs (1):
hsa-miR-335-5p
